Craniodiaphyseal dysplasia
Homo sapiens, Enrichr library Rare Diseases AutoRIF ARCHS4 Predictions

Set type: genes associated with a disease
Resource: https://amp.pharm.mssm.edu/geneshot/

Genes (200):
BCL9L, P4HB, HNRNPUL1, POM121, LASP1, ACTN4, SCRIB, TMEM63B, TBC1D9B, TNRC18, SBF1, TPBG, CHAD, SREBF2, CAPN1, LONP1, NUMA1, GANAB, SACK1H, KIAA2013, INF2, MGAT4B, PBX2, CCAR2, TAOK2,
ISM1, SEPTIN9, PTBP1, TM9SF4, EIF3B, CEP170B, MYO1C, KHSRP, SYMPK, CENPB, SLC39A7, TMEM259, PRR12, BSG, PIEZO1, BTBD2, ANKH, DNM2, RRBP1, UBA1, AKT1, HCFC1, ABL1, CIC, SDF4,
VARS1, NCOR2, PPP6R1, NACC1, ANKRD52, COL18A1, SLC12A4, MINK1, ANGPTL7, INCENP, ZDHHC5, SRCAP, ERF, PHEX, SLC2A4RG, U2AF2, PNPLA6, GCN1, SFRP4, BCAR1, SEC16A, GAA, CLUH, RAB35, TMEM214,
CHERP, CAD, NELFB, LAMA5, AKT1S1, BLTP2, ACIN1, NOMO2, FBRS, LSR, EEF2, HDLBP, ANAPC2, HUWE1, DVL3, SRRM2, UPF1, CNOT3, SMG5, PRRC2A, TKT, ARFGAP1, STRN4, AP3D1, CHPF,
ADAM15, CAPN15, CABIN1, CPSF1, GATAD2A, PKD1P1, GNB2, FBXL19, TRRAP, CLPTM1, MYH9, DCAF15, NOMO1, SART1, FLII, CNOT12, ATN1, SREBF1, NECTIN2, SNRNP200, ITGB5, MEPE, INPPL1, SUPT6H, GTF3C1,
PLXNB2, XAB2, NFE2L1, SUPT5H, SEC61A1, RP11-958N24.1, ZNF598, REXO1, CDC42BPB, ZC3H7B, SLC4A2, DVL1, RAI1, OMD, FLNA, HTT, MAZ, ATXN7L3, PLCG1, SMPD4, RPS6KA4, EIF4G1, TAF15, NUCB1, HYOU1,
PRPF8, RUSF1, SF3A2, IBSP, ANGPTL2, PGAP6, TMEM250, HDGF, ATXN2L, PTPN23, ZNF865, MYBBP1A, PCNX3, SKI, HNRNPL, INTS1, SND1, NOP9, CARM1, LMNB2, APH1A, OGFR, PKN1, KMT2B, FOXP4,
CAPNS1, IRAK1, REPIN1, AGRN, BAG6, ABCC1, MOGS, FGFRL1, CERS2, COL10A1, KDM5C, PKM, POLRMT, TRAF7, RAVER1, PRPF19, PHRF1, EPHB4, SCAF1, SOST, PTPA, TRIM28, KLF16, PRKCSH, DMP1
